# RP3-341D10.4

Organism: Homo sapiens
Source: miEAA, NPInter mature

microRNAs (12):
hsa-miR-378c, hsa-miR-106a-3p, hsa-miR-30d-3p, hsa-miR-329-3p, hsa-miR-30e-3p, hsa-miR-494-3p, hsa-miR-362-5p, hsa-miR-382-5p, hsa-miR-34a-3p, hsa-miR-30b-3p, hsa-miR-495-3p, hsa-miR-5688
